# Ketoconazole

Organism: Homo sapiens
Source: Harmonizome dataset HMDB Metabolites of Enzymes
Set type: metabolite
Association: protein-metabolite associations by manual literature curation
Measurement: association by literature curation

A N-carbonylpiperazine that has formula C26H28Cl2N4O4. (Chemical Entities of Biological Interest Ontology, CHEBI_48339)

Genes (8):
- CYP1A1 (cytochrome P450 family 1 subfamily A member 1)
- CYP1A2 (cytochrome P450 family 1 subfamily A member 2)
- CYP2C19 (cytochrome P450 family 2 subfamily C member 19)
- CYP2C8 (cytochrome P450 family 2 subfamily C member 8)
- CYP2C9 (cytochrome P450 family 2 subfamily C member 9)
- CYP2D6 (cytochrome P450 family 2 subfamily D member 6 (gene/pseudogene))
- CYP3A4 (cytochrome P450 family 3 subfamily A member 4)
- CYP3A5 (cytochrome P450 family 3 subfamily A member 5)

Link: http://www.hmdb.ca/metabolites/HMDB12242
